Organism: Homo sapiens
Source: miEAA, miRTarBase mature

microRNAs (1):
- hsa-miR-222-3p

microRNA set: RNF215
